ELF4 (E74 like ETS transcription factor 4)
Homo sapiens, ChEA3, ARCHS4 co-expression library

Content: the 300 genes whose expression follows the factor's most closely across public RNA-seq samples

Co-expressed genes (300):
FMNL1, VASP, EFHD2, GRK2, ARAP1, PPP1R18, GMIP, WAS, NADK, ARRB2, SBNO2, SPI1, TRIM25, NBEAL2, SH3BP1, ZBTB7B, EHBP1L1, CSK, STAT6, FGR, HCK, GNAI2, ADGRE5, NCF2, MYO1F,
ZDHHC18, TGFB1, LILRB2, NFAM1, ARHGAP30, XPO6, LILRB3, ITGB2, MYO9B, LRP10, MSN, RIN3, FBRS, PLCB2, GRK6, GPSM3, ADAM8, ZYX, SECTM1, STK10, ARHGEF1, LYN, TCIRG1, DOK3, CFP,
HLA-A, SMAP2, CYTH4, MCL1, NCF1C, AKNA, TNFRSF1B, HLA-B, ARHGAP45, RARA, PRKCD, CORO1A, PBX2, TLR8, ARHGAP27, DNM2, MOB3A, LGALS9, SHKBP1, TYK2, CTSS, LSP1, OGFR, OSCAR, PTPN6,
KLF13, PPP6R1, RAB35, NCF1, RPS6KA1, SIPA1, PILRA, LCP1, ABTB1, PPP1R9B, NCF1B, ARHGAP4, PLEKHO2, MAP3K3, AP5B1, ARHGEF2, TLN1, SLC6A6, LRRC25, ALOX5, ICAM3, CEACAM3, NCF4, FAM78A, MBOAT7,
CXCR1, LAPTM5, ISY1-RAB43, TAP2, R3HDM4, UNC13D, HCLS1, ATG16L2, IL17RA, RAPGEF1, SUN2, TNFRSF10C, MAN2B1, RXRA, STK40, PXN, C5AR1, ABCA7, MARK2, SIRPB1, CCDC88B, RASGRP4, MPEG1, FPR1, IMPDH1,
SMCR8, EVI2B, PIK3CD, RNF19B, TNFRSF1A, MYO1G, GNB2, ADGRG3, ADCY7, CXCR2, THEMIS2, PARVG, LASP1, TNIP1, HLA-C, ANXA11, DOCK2, SIGLEC5, RAC2, FRAT1, WIPF1, MNDA, PTAFR, CYBA, SIRPB2,
HK3, UNC93B1, ADGRE3, CCR1, FPR2, WDTC1, IL6R, P2RY13, BCL3, EHD1, GLT1D1, FGD3, FAM157A, MXD1, LCP2, CSNK1G2, PSD4, DYSF, RHOG, LILRA1, MAP3K11, RAB5C, SIGLEC14, LRCH4, PTK2B,
FCN1, COTL1, RAB43, STXBP2, HLA-E, TFE3, LILRA6, FOSL2, CYTH1, LFNG, MED25, DPEP2, MMP25, SLC12A9, UPF1, PACS1, ITGAX, PKN1, MAPKAPK2, LITAF, DENND3, SP1, TLR4, CTDSP1, MYH9,
IL4R, PARP10, SH3BP2, FRAT2, ZNF865, MGAT1, NRROS, CEBPB, DCAF15, EML3, PTPRJ, PREX1, CSF3R, PLBD1, APOBEC3A, FCGR3B, ARHGEF18, RELT, NFKB2, CRTC2, RPS6KA4, GRN, RASGRP2, TAP1, HRH2,
DOCK8, CD37, IGF2R, FLOT2, PNPLA6, PICALM, DENND4B, TXNIP, PPM1F, VNN2, STAT5B, SH3BP5L, ELL, MVP, FCGR3A, TYROBP, SZRD1, AQP9, SIRPA, RASSF2, TNFRSF14, TYMP, RGS14, KDM2A, FFAR2,
LILRA2, UBALD2, RGS19, NLRC4, KLF2, MX2, TRANK1, JAML, ITGAM, IL10RA, PROK2, WDR1, CHST15, PIK3R5, FURIN, DHX34, SASH3, TFEB, HNRNPUL1, ATXN7L3, IQGAP1, SIGLEC9, CHST11, LIMD2, TMC6,
MED15, PATL1, SF1, KHNYN, SYK, CHMP4B, ATP2A3, EMILIN2, MSRB1, TMEM164, TMEM259, S1PR4, ADGRE2, PITPNM1, FLII, PCNX3, SLC45A4, RASSF5, PHOSPHO1, LENG8, MYD88, RASSF3, LIMK2, CHPF2, LILRA3
